Organism: Homo sapiens
Source: ChEA3 tissue library, skin
Content: genes co-expressed with the factor in samples of this tissue

Co-expressed genes (300):
RP11-143H17.1 RP11-290P14.2 FTHL18P DNAJA1P6 ZNF572 NOXRED1 RBPMSLP RP11-10L12.2 KRT19P3 RP11-573M3.3 ARMS2 MTCL1P1 AC010522.1 RP11-651J20.1 SMPD4P2 BNIP3P16 AP000721.4 RBMX2P1 AC092106.1 RP11-621H8.2 GNG3 ZNF485 NUP210P3 MRPL35P4 SOCS2P1
RP11-626I20.1 PRPF38AP1 EEF1DP7 RP11-712C19.1 TEX38 RPL23AP35 RP11-599B13.8 THAP9 ATP6V0E1P2 KCTD9P6 RP11-466C23.5 PSG3 RP11-329A14.1 TRBV12-3 PSG9 RANBP17 MTND3P22 RP11-15B17.2 RAC1P7 TPT1P11 NONOP2 RP11-401G5.1 GCNA ACTG1P20 EZH2P1
RP11-90H3.2 RP11-510M2.7 ZNF45 TNFSF18 CTD-2010I16.1 ZNF443 ATG7 METTL8P1 RP11-794C22.2 POLR1B GPR61 PRUNE1P1 SLC44A3 DIO2 USPL1 CTD-2516K3.3 RPS16P8 MTCO3P42 RP11-206L10.8 INTS2 CLUHP3 KRT18P28 HOXA4 DRC4 PPIAP30
LETMD1 ACTL6A APOBEC2 ZNF602P CNN3P1 SNRPGP17 GLYCTK SAR1AP3 ARPC3P1 RGS2 S1PR3 PARGP1 NSUN4 HSPD1P15 ZNF587 RP11-281J9.1 PITX2 RP11-613M10.9 PGAM1P12 AGAP14P NCAPD2P1 MED17 FASTKD2 RPL7L1P10 CNN2P7
KIF20A RP11-801G16.2 HBS1L TUBB8P3 ST13P16 RP11-974F13.5 RP11-71H17.1 METTL15P1 PRSS54 RP11-326L9.2 RP11-361A23.3 BMS1P2 RP11-18B16.1 GLYATL1P1 NSUN3 RPL30P3 SMARCE1P1 NUDT6 ZDBF2 H4C15 NF1P7 ALG11 DPH6 FNDC3A RBM28
CTD-2342I9.1 RP11-1415C14.4 DYNC2H1 ZNF587B ZNF417 RP11-49I11.2 AC004980.10 EIF3LP1 NAIP KAT6B ZNF780A RP11-371E8.4 TTC23 AGGF1P1 GPR62 GLYATL1P2 RBMXP2 CTA-351J1.1 MTERF1 ZNF473 ZNF584 RP11-39E3.4 ANAPC5 B9D2 HYCC1
THADA ZNF528 CTD-2138O14.1 TASOR2 DMTF1 HNRNPA1P36 TIMM23B FSHR KBTBD6 TMEM135 GALK2 RP5-966M1.4 TTC21B RP11-45J1.1 ZNF594 RP11-641C17.3 NF1 ZNF350 NBEA RBBP4P2 RP11-9J18.1 SSBP2 CCT6A2P SUB1P4 AC009060.2
RP1-152L7.5 RP11-176H8.1 MON1A RP11-482L11.1 RP11-75A9.1 WDR70 PPAT REM2 WDR3 HNRNPA1P18 GTF2H2B ZNF549 PABPC1P4 THYN1 AFG2A ZNF776 MED15P6 RP5-1042K10.12 FMO6P MID1 RP4-799P18.5 MLLT10P1 CPED1 WDR35 SANBR
ANKAR CH17-223I5.7 RP11-56P9.10 RAD51AP1P1 TCEANC WDR73 AC016894.1 PCOTH RP11-1415C14.3 VMA21 SPANXD WDR5B RP11-398A8.1 CEP57L1 CTD-2560C21.1 RASGRF2 TIMM17A ADCY10P1 UBAP1L RP11-124L9.2 RPSAP22 RP11-526D8.7 RP11-560A7.1 OSCP1 RP5-966M1.5
RPS7P5 CCT6P4 GAPDHP62 RP11-170N16.2 ZNF254 TTC14 RP11-252A24.2 CNST TAS2R31 PIK3C3 MTR RP1-172N19.3 SLC25A21 TWF1P1 PABPC1L2A CC2D2A AC009237.8 SPATA31C1 CLRN1 RP13-88F20.1 ZNF689 HMGN2P25 GDAP2 GPX6 MKLN1
FBXL2 POMK ZNF814 PTCD3 CHEK2P2 VDAC1P4 RP11-162G10.1 TRPM3 CCDC88A SSBP1 RPL7P21 NPAT ERCC6L2 JRK ATP2B1 BIRC6 RANBP6 DNAAF10 STAG3L2 PARP1P1 ZSCAN25 RP11-1042B17.4 SNUPN PRRT3 RP11-956A19.1
RPS6KC1 SLF2 LHX4 RDH5 AC005517.3 RRN3P1 MAPK6P2 SEMA4F DDX10P1 SEC23IP EZH1 GUSBP2 NME9 C2orf42 GATAD1 KLHL15 PTAR1 ISG20L2 MGA MED28 MDM2 ANKRD50 RP11-851M3.1 CTD-2643K12.1 SPDYE3

Transcription factor: ZNF17 (zinc finger protein 17)
